Transcription factor: FOXD2 (forkhead box D2)
Species: Homo sapiens
Database: ChEA3 tissue library, osteoblast
Content: genes co-expressed with the factor in samples of this tissue

Co-expressed genes (300):
FCRLA, TNFAIP6, ANXA11, RP11-96O20.4, ELN, FGD5, PCSK9, DUX4L33, RP11-989E6.13, ATOH8, MAGEB18, DPRX, KPLCE, LAMB3, IL17F, OR6U2P, PLA2G4A, AC079112.1, GPR174, OR4C49P, PEX12P1, OR5D17P, RP11-824M15.3, RP11-385N17.3, AC092066.6,
AC073465.1, AL139333.1, CDY10P, DEFB116, GSTA5, IGHVIII-38-1, ISCA1P3, MTATP6P20, MTND2P7, PSMC1P13, RP11-1059L18.1, RP11-365P13.6, RP11-393K19.1, RP11-402D21.3, RP11-444B24.2, RP11-568J23.7, RP11-593F5.1, RP11-642E20.5, RP13-266I11.1, RPL18AP17, RPL22P22, RPS27P26, RPS2P25, SNRPEP6, SSX14P,
TBC1D3P4, TRAJ43, VN1R3, VN1R92P, RP11-589N15.1, CARS1P1, RP11-56P9.4, OR2A15P, RP5-926E3.1, IL4R, AIMP1P2, NF1P9, CABYRP1, SCEL, TRBVA, CTD-2345M20.2, MTCO1P29, EMILIN2, CHCHD2P5, OR7E108P, RP11-1036F1.1, EDNRA, RP11-983C2.1, SNAI2, ATP6V0CP2,
CDRT15P5, RPL12P23, SNRPCP16, HPD, OR10G7, KRT17P8, CD3E, SIGLEC31P, PRMT2IP, MAGEH1, TRPC3, RP1-6P5.2, XKR8, MICD, PPP1R26, GTF2F2P1, ENPEP, LPAR4, HSPB2-C11orf52, ARPC3P5, MTND1P23, GRP, CYTH3, GK, SCDP1,
OR7K1P, HES1, PRRX2, RP11-121C6.4, STK24, NPM1P13, RPL6P9, LMNA, PPFIA2, FABP3, ID3, ANK1, UBE3AP2, TUSC1, DPH3P1, PPEF1, CTB-88F18.4, MRPS16P1, OR2R1P, AC096775.2, SLC25A25, RPL7P35, HIRA, PHEX, PTPN18,
FCRLB, COL5A3, AKT1, RP11-115P21.1, CDK7P1, SLC67A1-AS, AP001342.1, KIR3DL3, CALHM2, STX11, CLXN, NTN1, MID1IP1, CD276, HDAC5, APLP2, DUSP7, G6PD, SLC39A2, PLBD1, PREB, ELF4, MTND5P29, FOXK1, RP1-232L22__B.1,
RP11-603B24.2, CXCL6, AKAP1, SLC25A51P2, KLHL32, ELOVL2, SQLE, RHEBP2, RP11-214K3.25, ANGPT2, KCNQ5, SLC7A11, WDR4, PBX1, TJP2, CTD-2613O8.1, ESRRA, DOLK, LARP1, NID2, USP31, PIGW, PRKAR2B, RP3-469D22.1, KITLG,
FSCN1, PEPD, AC114737.3, RASA3, WNT2B, HCFC1, KRTAP26-1, TMEM185B, RP11-343C2.11, AC007679.1, ANKRD62P1, TEX36, VPS35P1, CARM1, SLC7A8, XYLT1, MSC, CREB3L1, KRTAP4-1, AC093716.1, ALDH1A3, FOXL2, RASA4, SH3PXD2B, AC023908.1,
OLFML3, CTC-429P9.4, RP11-467L19.11, MRGPRX2, REM1, OR52L1, ZBED1, CTD-2207O23.10, FAM53B, RP11-299J3.6, BTF3P10, FADS2, RP11-11C20.1, PTGDR, MAMLD1, CTD-2616J11.11, RP11-244J10.1, SCN1B, CH17-333M13.1, UBE2MP1, FAM86JP, CYB5R2, GSTM4, RASA4DP, GM2AP1,
RP11-104G3.2, C6orf47, ANXA5, RP11-742D12.1, CYREN, FOXO3B, MMP17, KRTAP21-1, MLKL, PPP1R3D, CXCL12, CTD-2293H3.3, TTYH2, CTA-253N17.1, SNAPC2, JRK, SFMBT2, RPS8P10, CASP7, FRMD8, AGFG2, SLC38A12, CDC42EP4, SNTG2, SCFD2,
AC026271.5, LMX1B, GATAD2A, CTD-2336O2.2, CYB561, CCBE1, AGK, RP11-428L21.2, EDA, OR4D2, R3HDM4, USP51, MON1B, PGBD5, FOXK2, CDR2L, S100A4, TWIST1, SLC25A15, NID1, TOMM22P5, POPDC1, DAZAP2P1, RTL10, ADORA2BP1,
COX10, TPM4, IFNGR1, RERE, PLOD3, NBPF22P, RP11-983G14.3, THRAP3, RIOX1, CD9, RP11-49K24.6, RP1-72A23.3, NOTCH3, MBOAT1, CLIP2, RP11-317M22.1, MEX3B, BDKRB1, H4C12, BAHCC1, TMEM109, JADE3, EMILIN1, SYNDIG1, SLC18A2
